# chemical compound accumulation: increased (L-2-aminoadipate(2-))

Organism: Saccharomyces cerevisiae S288C
Source: Saccharomyces Genome Database phenotype annotations

Genes whose perturbation gives this phenotype (1):
- SYM1 (ethanol metabolism protein): null, classical genetics, increase in the cytoplasmic levels of 2-aminoadipate, a lysine biosynthesis intermediate PMID:36899826

Parent terms: is a chemical compound accumulation: increased
